microRNA set: positive regulation of glucose mediated signaling pathway
Species: Homo sapiens
Database: miEAA, miRPathDB GO Biological process mature

microRNAs (1):
hsa-let-7b-5p
